# Kandutsch-Russell Pathway (Cholesterol Biosynthesis)

Organism: Mus musculus
Source: SMPDB, Enrichment Map gene sets
Note: members projected from human orthologs

Genes (9):
- Cyp51 (cytochrome P450, family 51)
- Dhcr24 (24-dehydrocholesterol reductase)
- Dhcr7 (7-dehydrocholesterol reductase)
- Ebp (EBP cholestenol delta-isomerase)
- Hsd17b7 (hydroxysteroid (17-beta) dehydrogenase 7)
- Lbr (lamin B receptor)
- Msmo1 (methylsterol monoxygenase 1)
- Nsdhl (NAD(P) dependent steroid dehydrogenase-like)
- Sc5d (sterol-C5-desaturase)

Identifier: SMP0121060
